Disease: Phocomelia, Schinzel type
Species: Homo sapiens
Database: Orphanet rare diseases and associated genes
Description: A rare genetic syndrome with limb reduction defects characterized by skeletal malformations comprising absent or hypoplastic pelvic bones (including sacral agenesis or hypoplasia), intercalary limb deficiencies (phocomelia potentially combined with polydactyly, oligodactyly or ectrodactyly), and skull defects (frequently a defect of the occipital bone with or without meningocele). Additional features may include thoracic dystrophy, dysmorphic facial features (dysplastic and large ears, and a high and narrow palate), and genital malformations (Mullerian aplasia, agenesis of the uterus and vagina, micropenis with cryptorchidism). Growth and mental development are not affected.
Identifier: ORPHA:2879
Parent terms: is a Syndrome with limb reduction defects; is a Genetic syndrome with limb reduction defects

Associated genes (1):
- WNT7A (Wnt family member 7A): disease-causing germline mutation(s) (loss of function), PMID:23922166 PMID:23266637
